Organism: Candida albicans SC5314
Source: Candida Genome Database phenotype annotations

Genes whose perturbation gives this phenotype (1):
- MIG1 (transcription factor): null, homozygous diploid, classical genetics PMID:26297702

Phenotype: resistance to chemicals: decreased (propionic acid)
Parent terms: is a resistance to chemicals: decreased
